Organism: Mus musculus
Source: PathWhiz, Enrichment Map gene sets
Note: members projected from human orthologs

Genes (3):
- Abcg2 (ATP binding cassette subfamily G member 2 (Junior blood group))
- Egfr (epidermal growth factor receptor)
- Abcb1a (ATP-binding cassette, sub-family B member 1A)

Pathway: Erlotinib Action Pathway
Identifier: PW000251
